# rad-26

Organism: Caenorhabditis elegans
Source: WormEnrichr library PPI Hubs BioGRID 2018
Set type: interaction partners of the named gene

Genes (17):
- uso-1 (Uso1_p115_head domain-containing protein)
- vab-3 (Paired box protein 6 homolog)
- atn-1 (Alpha-actinin, sarcomeric)
- mel-26 (Protein maternal effect lethal 26;Protein roadkill)
- lin-1 (ETS domain-containing protein)
- fubl-1 (K Homology domain-containing protein)
- gcl-1 (BTB domain-containing protein)
- hpo-9 (BTB/POZ domain-containing protein 9)
- nhr-69 (Nuclear hormone receptor family member nhr-69)
- eya-1 (Protein phosphatase eya-1)
- F58B3.6 (Interferon-related developmental regulator N-terminal domain-containing protein)
- exc-7 (RRM domain-containing protein)
- alp-1 (LIM zinc-binding domain-containing protein;PDZ and LIM domain protein Zasp)
- nhr-10 (Nuclear hormone receptor family member nhr-10)
- smo-1 (Small ubiquitin-related modifier)
- bath-42 (BTB and MATH domain-containing protein 42)
- W03D8.8 (BAAT/acyl-CoA thioester hydrolase protein)
